Pwp2p-containing subcomplex of 90S preribosome
Danio rerio, Gene Ontology annotations

A protein complex that forms a subcomplex of the 90S preribosome and can interact directly with the 5' External Transcribed Spacer (ETS) of the full length pre-rRNA transcript. In S. cerevisiae, it sediments at 25-30 S and is composed of Pwp2p, Dip2p, Utp21p, Utp13p, Utp18p, and Utp6p.

Identifier: GO:0034388
Synonyms: 25-30 S subcomplex of 90S preribosome; UTP-B complex
Parent terms: is a nuclear protein-containing complex; part of nucleolus; part of 90S preribosome
Aspect: cellular component
Evidence codes: IBA biological aspect of ancestor

Genes annotated directly (1):
- wdr36 (WD repeat domain 36): part of, IBA
